# glycoaminoglycan-protein linkage region biosynthesis

Organism: Mus musculus
Source: MouseCyc, ConsensusPathDB

Genes (7):
Xylt2 B3gat3 Xylt1 B3gat1 B4galt7 B3galt6 B3gat2
